Mcmdc2
Mus musculus, miEAA, miRTarBase mature

microRNAs (13):
- mmu-miR-1251-5p
- mmu-miR-136-5p
- mmu-miR-1894-5p
- mmu-miR-1930-5p
- mmu-miR-1b-3p
- mmu-miR-212-5p
- mmu-miR-2861
- mmu-miR-296-3p
- mmu-miR-3091-3p
- mmu-miR-3108-5p
- mmu-miR-337-3p
- mmu-miR-3961
- mmu-miR-692
